Organism: Sus scrofa
Source: Gene Ontology annotations
Aspect: cellular component
Evidence codes: IBA biological aspect of ancestor; IEA electronic annotation; ISS sequence or structural similarity

Genes annotated directly (9):
- ACTL6A (actin like 6A): part of, IEA
- ACTR5 (actin related protein 5): part of, IBA; IEA
- INO80D: part of, IEA
- MCRS1 (microspherule protein 1): part of, IEA
- NFRKB (nuclear factor related to kappaB binding protein): colocalizes with, IEA | part of, IEA
- RUVBL1 (RuvB like AAA ATPase 1): part of, IBA
- RUVBL2 (RuvB like AAA ATPase 2): part of, IBA
- TFPT (TCF3 fusion partner): part of, IBA; IEA
- UCHL5 (ubiquitin C-terminal hydrolase L5): colocalizes with, IEA; ISS | part of, IEA

Genes annotated directly: part of, IEA; IBA (4):
INO80B, INO80C, INO80, INO80E

GO term: Ino80 complex
A multisubunit protein complex that contains the Ino80p ATPase; exhibits chromatin remodeling activity.
Identifier: GO:0031011
Synonyms: INO80 chromatin remodeling complex
Parent terms: is a INO80-type complex; part of nuclear chromosome
